# self-limited familial neonatal epilepsy

Organism: Homo sapiens
Source: GenCC gene-disease validity submissions

Genes (1):
- KCNQ3 (potassium voltage-gated channel subfamily Q member 3): moderate (autosomal dominant, ClinGen) PMID:9425900 PMID:9677360

Identifier: MONDO:0100023
